Organism: Bos taurus
Source: Gene Ontology annotations
Aspect: biological process
Evidence codes: IEA electronic annotation

Genes annotated directly (1):
- CSF1R (colony stimulating factor 1 receptor): involved in, IEA

GO term: microglial cell proliferation
The expansion of a microglial cell population by cell division.
Identifier: GO:0061518
Parent terms: is a glial cell proliferation; is a macrophage proliferation
